Organism: Arabidopsis thaliana
Source: Gene Ontology annotations
Aspect: biological process
Evidence codes: IBA biological aspect of ancestor; IEA electronic annotation; IGI genetic interaction; IMP mutant phenotype

Genes annotated directly (6):
- AT1G36310 (S-adenosyl-L-methionine-dependent methyltransferases superfamily protein): acts upstream of or within, IMP PMID:21653555 | involved in, IBA
- AT2G13440 (glucose-inhibited division family A protein): involved in, IEA; IBA
- DRL1: involved in, IMP PMID:20836892; IGI with UniProtKB:P34253 PMID:25518926; IBA; IEA
- ELO1 (Paxneb protein-like protein): involved in, IEA; IBA
- ELO3 (radical SAM domain-containing protein / GCN5-related N-acetyltransferase (GNAT) family protein): involved in, IMP PMID:20398216
- TRM9: acts upstream of or within, IMP PMID:21653555

Genes annotated directly: involved in, IEA (10):
ABO1, AT1G76170, AT2G18410, AT2G45695, AT3G61113, AT4G35910, CNX5, ELP2, ELP6, ROL5

Further genes annotated to more specific terms (2):
- RDH2 (rhodanese homologue 2)
- MST1 (mercaptopyruvate sulfurtransferase 1)

GO term: tRNA wobble uridine modification
The process in which a uridine at position 34 of a tRNA is post-transcriptionally modified. The wobble nucleoside of the tRNA sequence  (position 34) corresponds to the first position of the anticodon.
Identifier: GO:0002098
Parent terms: is a tRNA wobble base modification
Child terms with annotated genes: tRNA wobble position uridine thiolation (6); tRNA wobble base 5-methoxycarbonylmethyl-2-thiouridinylation (2); mitochondrial tRNA wobble uridine modification (1)
